Organism: Homo sapiens
Source: miEAA, miRBase Family precursor

microRNAs (2):
hsa-mir-147a, hsa-mir-147b

microRNA set: mir-147
